# GTPBP8

Organism: Homo sapiens
Source: Harmonizome dataset Pathway Commons Protein-Protein Interactions
Set type: interacting protein
Association: protein-protein associations from low-throughput or high-throughput protein-protein interaction data
Measurement: association by data aggregation

GTP-binding protein 8 (putative).  (NCBI Entrez Gene Database, 29083)

Genes (9):
STUB1 NRF1 MCMBP TEAD3 YAP1 PDHA1 APP FASN HSPA4

Link: http://www.ncbi.nlm.nih.gov/gene/29083
